FFAR2 (Homo sapiens): relations recorded in MSigDB transcription factor motif sets

FFAR2 has its expression controlled by ONECUT1; SP1; TCF3; TFCP2.